Organism: Homo sapiens
Source: miEAA, miRTarBase mature

microRNAs (14):
hsa-let-7f-1-3p, hsa-miR-15b-5p, hsa-miR-183-5p, hsa-miR-18a-3p, hsa-miR-191-5p, hsa-miR-193b-3p, hsa-miR-26b-5p, hsa-miR-29a-3p, hsa-miR-30a-5p, hsa-miR-331-3p, hsa-miR-484, hsa-miR-615-3p, hsa-miR-92a-3p, hsa-miR-93-5p

microRNA set: HNRNPM
